# rosacea

Organism: Homo sapiens
Source: Rat Genome Database disease ontology annotations
Evidence codes: EXP inferred from experiment; IEP expression pattern; ISO sequence orthology

A cutaneous disorder primarily of convexities of the central part of the FACE, such as FOREHEAD; CHEEK; NOSE; and CHIN. It is characterized by FLUSHING; ERYTHEMA; EDEMA; RHINOPHYMA; papules; and ocular symptoms. It may occur at any age but typically after age 30. There are various subtypes of rosacea: erythematotelangiectatic, papulopustular, phymatous, and ocular (National Rosacea Society's Expert Committee on the Classification and Staging of Rosacea, J Am Acad Dermatol 2002; 46:584-7).

Genes annotated directly (4):
- AGER (advanced glycosylation end-product specific receptor): ISO PMID:21347371
- CAMP (cathelicidin antimicrobial peptide): EXP from CTD PMID:35926563
- MMP9 (matrix metallopeptidase 9): IEP PMID:10509643
- TRPV3 (transient receptor potential cation channel subfamily V member 3): IEP PMID:22189789

Identifier: DOID:8881
Synonyms: acne erythematosa; Acne Rosacea; acne roscea; Erythematotelangiectatic Rosacea; Granulomatous Rosacea; Ocular Rosacea
Parent terms: is a skin disease
